Ganglioside GM3 (d18:1/18:1(11Z))
Homo sapiens, Harmonizome dataset HMDB Metabolites of Enzymes

Link: http://www.hmdb.ca/metabolites/HMDB11929
Set type: metabolite
Association: protein-metabolite associations by manual literature curation
Measurement: association by literature curation

Genes (39):
B3GALT5 B3GNT5 CD1A CD1B CD1C CD1D CD1E CPTP GBA2 GBGT1 GLTP GLTPD2 GM2A GPAA1 LBP NPC2 PIGA PIGB PIGC PIGF PIGG PIGH PIGK PIGL PIGM
PIGN PIGO PIGP PIGQ PIGS PIGT PIGU PIGV PIGW PIGX PIGY PIGZ PLEKHA8 PLEKHA8P1
